amine-lyase activity
Dictyostelium discoideum, Gene Ontology annotations

Catalysis of the release of amines by the cleavage of a carbon-nitrogen bond or the reverse reaction with an amine as a substrate.

Identifier: GO:0016843
Parent terms: is a carbon-nitrogen lyase activity
Child terms with annotated genes: pyridoxal 5'-phosphate synthase (glutamine hydrolysing) activity (2)
Aspect: molecular function
Evidence codes: IBA biological aspect of ancestor

Genes annotated directly (1):
- DDB_G0288299 (vitamin B6 biosynthesis family protein): enables, IBA

Further genes annotated to more specific terms (1):
DDB_G0288305
